Ostium secundum atrial septal defect
Homo sapiens, DisGeNET, curated associations

UMLS: C0344724
Class: Congenital Abnormality

Associated genes (9):
- MYH6 (myosin heavy chain 6): score 0.60; CTD, ORPHANET; 1 papers
- NKX2-5 (NK2 homeobox 5): score 0.43; ORPHANET; 2 papers
- GATA4 (GATA binding protein 4): score 0.41; ORPHANET; 3 papers
- GATA6 (GATA binding protein 6): score 0.40; ORPHANET; 1 papers
- ACTC1 (actin alpha cardiac muscle 1): score 0.31; ORPHANET; 1 papers
- TLL1 (tolloid like 1): score 0.30; ORPHANET; 1 papers
- PQBP1 (polyglutamine binding protein 1): score 0.30; CTD; 1 papers
- CITED2 (Cbp/p300 interacting transactivator with ED-rich tail 2): score 0.30; ORPHANET; 1 papers
- TBX20 (T-box transcription factor 20): score 0.30; ORPHANET; 1 papers
